Organism: Rattus norvegicus
Source: Gene Ontology annotations
Aspect: biological process
Evidence codes: IGI genetic interaction; IMP mutant phenotype; ISO sequence orthology; ISS sequence or structural similarity

Genes annotated directly (9):
- Bcl7a (BAF chromatin remodeling complex subunit BCL7A): acts upstream of or within, ISO
- Cpe (carboxypeptidase E): involved in, IMP PMID:29982499
- Lrp2 (LDL receptor related protein 2): involved in, ISS; ISO
- Lrrk2 (leucine-rich repeat kinase 2): involved in, IMP PMID:17114044
- Nlgn1 (neuroligin 1): involved in, IGI with UniProtKB:P58400 (occurs in hippocampal neuron) PMID:22750515
- Pak6 (p21 (RAC1) activated kinase 6): acts upstream of or within, ISO
- Rock1 (Rho-associated coiled-coil containing protein kinase 1): involved in, ISO
- Tuba1a (tubulin, alpha 1A): involved in, ISO
- Vps13a (vacuolar protein sorting 13 homolog A): acts upstream of or within, ISO

Further genes annotated to more specific terms (18):
Afdn, Atg16l1, Atg7, Cc2d1a, Chrna7, Cntnap2, Dock4, Grip1, Igf2bp1, Nrp1, Phactr1, Ptn, Sema3a, Ssna1, Sult4a1, Taok2, Tpbg, Zfp365

GO term: neuron projection arborization
The process in which the anatomical structures of a neuron projection are generated and organized into branches. A neuron projection is any process extending from a neural cell, such as axons or dendrites.
Identifier: GO:0140058
Synonyms: neurite arborization; neurite branching; neuron projection branching
Parent terms: is a neuron projection morphogenesis
Child terms with annotated genes: dendrite arborization (17); axon arborization (1)
